GO term: phosphopyruvate hydratase complex
Species: Aspergillus nidulans FGSC A4
Database: Gene Ontology annotations
Description: A multimeric enzyme complex, usually a dimer or an octamer, that catalyzes the conversion of 2-phospho-D-glycerate to phosphoenolpyruvate and water.
Identifier: GO:0000015
Synonyms: enolase complex
Parent terms: is a catalytic complex; part of cytosol
Aspect: cellular component
Evidence codes: IBA biological aspect of ancestor; IEA electronic annotation

Genes annotated directly (1):
- enoA: part of, IBA; IEA
